GO term: t-UTP complex
Species: Aspergillus nidulans FGSC A4
Database: Gene Ontology annotations
Description: A protein complex that forms a subcomplex of the 90S preribosome and is required for the subsequent assembly of the rest of the preribosome. In S. cerevisiae, it is composed of Utp5p, Utp4p, Nan1p, Utp8p, Utp9p, Utp10 and Utp15p.
Identifier: GO:0034455
Synonyms: Nan1p-containing subcomplex of 90S preribosome
Parent terms: is a nuclear protein-containing complex; part of nucleolus
Aspect: cellular component
Evidence codes: IBA biological aspect of ancestor

Genes annotated directly (1):
- ura7 (small subunit rRNA maturation protein UTP4): part of, IBA
